Organism: Homo sapiens
Source: Harmonizome dataset TISSUES Text-mining Tissue Protein Expression Evidence Scores
Set type: tissue
Association: protein-tissue associations from automated text-mining of biomedical literature
Measurement: association by text-mining

Genes (34):
RHO PITPNM1 MNX1 PAX6 ZNF703 RLBP1 NLK TYR SAG CHRD NLN WRNIP1 SLC25A19 ASL DMRT1 PAX2 SIX1 OPN4 RPE65 PPT1 TBP CLOCK ALDH2 TRIM15 TRIM10
TRIM26 DSPP SLC18A3 MARCHF7 HDC CHAT LGALS4 ALPP ACHE

Gene list: ocellus
A small simple eye, found in many invertebrates, usually consisting of a few sensory cells and a single lens. (BRENDA Tissue and Enzyme Source Ontology, BTO_0001758)
